Organism: Homo sapiens
Source: GenCC gene-disease validity submissions

Genes (1):
- UGP2 (UDP-glucose pyrophosphorylase 2): moderate (autosomal recessive, Ambry Genetics); strong (autosomal recessive, Labcorp Genetics (formerly Invitae)) PMID:30552426 PMID:31820119; strong (autosomal recessive, G2P) PMID:31820119; strong (autosomal recessive, PanelApp Australia) PMID:31820119

Disease: developmental and epileptic encephalopathy, 83
Identifier: MONDO:0032895
